Phenotype: abnormal lipolysis
Species: Rattus norvegicus
Database: Rat Genome Database, Mammalian Phenotype annotations
Description: anomaly in the process of the hydrolysis of fat into free fatty acids
Identifier: MP:0008032
Synonyms: abnormal lipoclasis; abnormal lipodieresis
Parent terms: is a abnormal lipid metabolism

Genes whose perturbation gives this phenotype (1):
- Cd36 (CD36 molecule): PMID:9916795
